Organism: Homo sapiens
Source: DisGeNET, all sources
Class: Disease or Syndrome

Score below 0.1, mostly text-mined (12):
- VEGFA (vascular endothelial growth factor A)
- CCL18 (C-C motif chemokine ligand 18)
- ALB (albumin)
- AQP1 (aquaporin 1 (Colton blood group))
- CCN2 (cellular communication network factor 2)
- FGF2 (fibroblast growth factor 2)
- IL6 (interleukin 6)
- PRKCA (protein kinase C alpha)
- TGFB1 (transforming growth factor beta 1)
- COL18A1 (collagen type XVIII alpha 1 chain)
- MINDY4 (MINDY lysine 48 deubiquitinase 4)
- MIR15A (microRNA 15a)

Disease: Ultrafiltration failure
UMLS: C2721670
